PMC9810646-41598 2022 27273 MOESM1 ESM.docx-1-ZNF609 ZNF609
Homo sapiens, Enrichr library Rummagene transcription factors

Study: PMC9810646
Set type: gene sets mined from supplementary tables of open-access papers
Resource: https://rummagene.com/

Genes (31):
UBE2O, SIK2, TMPRSS9, TENM4, SND1, ZNF142, TLN1, STAB1, UNC13B, SOS1, TTC29, UTP6, ZBTB18, SLC13A2, TOP2B, SLC6A12, WDR6, SLC38A5, TACC2, ZFP37, TRAPPC9, WRN, THBS4, TBX3, STXBP5L,
TRPM2, VPS8, SLC25A12, SYNE2, SPTBN1, SLIT3
